microRNA set: negative regulation of phosphatidylcholine biosynthetic process (GO:2001246)
Species: Mus musculus
Database: miEAA, GO Annotations indirect mature

microRNAs (2):
- mmu-miR-149-5p
- mmu-miR-340-5p
